Organism: Homo sapiens
Source: Harmonizome dataset GeneSigDB Published Gene Signatures
Set type: PubMedID
Association: gene-PubMedID associations by PubMedID of publication reporting gene signature
Measurement: association by data aggregation

Genes (12):
- HSPA13 (heat shock protein family A (Hsp70) member 13)
- EGFR (epidermal growth factor receptor)
- DDIT4 (DNA damage inducible transcript 4)
- CBS (cystathionine beta-synthase)
- BTC (betacellulin)
- CAMK2D (calcium/calmodulin dependent protein kinase II delta)
- AREG (amphiregulin)
- PDIA4 (protein disulfide isomerase family A member 4)
- VEGFA (vascular endothelial growth factor A)
- HILPDA (hypoxia inducible lipid droplet associated)
- HSPA5 (heat shock protein family A (Hsp70) member 5)
- DNAJB9 (DnaJ heat shock protein family (Hsp40) member B9)

Gene list: 18949710-Table1
Study: PMID:18949710
Link: http://genesigdb.org/genesigdb/signaturedetail.jsp?signatureId=18949710-Table1
